GO term: obsolete protein exit from endoplasmic reticulum
Species: Candida albicans SC5314
Database: Gene Ontology annotations
Description: OBSOLETE. The directed movement of proteins from the endoplasmic reticulum.
Identifier: GO:0032527
Aspect: biological process
Evidence codes: IBA biological aspect of ancestor

Genes annotated directly (1):
- SEC13 (GTPase-activating protein): involved in, IBA
